subcortical band heterotopia
Xenopus laevis, Alliance of Genome Resources disease annotations

A congenital nervous system abnormality characterized by migration of neurons to ectopic locations in the brain where the neurons form areas that appear as band-like clusters of white tissue underneath the gray tissue of the cerebral cortex.

Identifier: DOID:0111169
Synonyms: band heterotopia; band heterotopia of brain; BH; bilateral subcortical heterotopia; DC syndrome; double cortex
Parent terms: is a congenital nervous system abnormality
Evidence codes: IEA electronic annotation

Associated genes (4):
- dcx.S (doublecortin S homeolog): implicated via orthology, IEA based on DCX (Hsa)
- dcx.L (doublecortin L homeolog): implicated via orthology, IEA based on DCX (Hsa)
- eml1.L (EMAP like 1 L homeolog): implicated via orthology, IEA based on EML1 (Hsa)
- eml1.S (EMAP like 1 S homeolog): implicated via orthology, IEA based on EML1 (Hsa)
